PFOCR Pathways 2023
Organism: Homo sapiens
Source: Enrichr
Each entry lists genes read from a pathway figure of a published paper.

TLR2, BRF1, TLR5, TLR4, TLR3 (PMC4850162 F2)
ACADVL, CPT2, PDK4, NDUFC1, PCK2, PDK3 (PMC4851692 F4)
AKT1, HIF1A, MTOR, FOXO3, ATG14, CLOCK (PMC4852766 F6)
COP1, ATM, TP53, ATR, MDM2 (PMC4852799 F1)
PRLR, ERBB4, PRL, CUZD1, EREG (PMC5363987 F8)
SHH, SMO, PTCH1, GLI2, RORA, GLI1, ATOH1 (PMC4853753 F5)
QDPR, ATIC, SHMT1, MTHFS, MTHFSL, DHFR (PMC6363433 F2)
NLRX1, MAVS, NLRP12, TBK1, TRAF6, IRAK1, TRAF3, NLRC3 (PMC4854363 F3)
BECN1, ATG3, MAP1LC3B, EIF2AK4, ATG7, SQSTM1, EIF2A, ATF4 (PMC4854551 F8)
PKD1, PLCG1, FYN, CD36, LPA (PMC4854877 F2)
IRF1, STAT2, IRF2, IRF9, TYK2, IFNAR1, IFNAR2 (PMC3829308 F1)
CAD, DIABLO, DDIAS, BDNF, BAX, TRIM17, BID (PMC4855676 F5)
TAF1, APC, PCDH7, RAC1, CELSR2, CELSR3, CDC42, L1CAM (PMC4855686 F2)
TRAF6, TRIM25, FADD, TRAF3, TRAF2, RIPK1, TANK (PMC4856261 F5)
CD86, CCL24, CD40, CCL12, CD80, CCL2, TNF, NOS2 (PMC4856717 F1)
GSK3B, MAVS, TBK1, IRF3, CGAS (PMC4856760 F8)
PTEN, BRAF, KRAS, MTOR, EGFR (PMC4858120 F5)
GSK3B, DVL1, LRP6, LRP5, TCF4 (PMC4858538 F4)
WNT11, GSK3B, WNT3A, WNT5A, WNT1, WNT4 (PMC2570709 F1)
TG, LPL, APOC2, APOE, C2 (PMC6370283 F1)
RHEB, IGF1, TSC2, TSC1, SIRT1, MTOR, FOXO3 (PMC4586293 F2)
LATS2, LATS1, FRMD6, TAFAZZIN, MST1 (PMC7792119 F9)
EGF, PRSS1, PTEN, PLG, SPINK1, CFTR, TRY10 (PMC4859755 F1)
XPO5, AGO4, AGO2, AGO3, DICER1, DROSHA, AGO1, DGCR8 (PMC4859809 F1)
BAD, PARP1, XRCC1, TOPBP1, ATM, BRCA1, ATR (PMC4859887 F2)
PCNA, ERCC1, XRCC1, CDK2, CDK1, MET, EGFR (PMC4859887 F3)
SRC, DAB1, CRK, FYN, VLDLR, MTOR (PMC4860420 F2)
SMAD3, SUZ12, SMAD2, EED, SMAD4, EZH2, TGFBR2, ASCL1 (PMC4860843 F8)
MAVS, STAT1, STAT2, IRF3, IFNG, IRF7, TLR3 (PMC4861870 F3)
GHR, TG, PLIN1, G0S2, JAK2 (PMC7180987 F1)
RAD51, POLE, BRCA1, AHR, BRCA2, PALB2 (PMC4862604 F4)
TLR2, MYD88, GSK3B, APC, EEF2, MTOR, TLR4, S100A8 (PMC4863711 F2)
FZD2, FZD1, FZD7, DVL2, PTK7 (PMC4865369 F7)
HSD3B1, CYP11B2, HSD3B2, STAR, CYP11B1, LDLR (PMC4865504 F1)
RHEB, PTEN, TSC2, TSC1, PDK1 (PMC4866511 F7)
DIABLO, TRADD, BAX, FADD, TRAF2, BID (PMC4866972 F1)
RHEB, DIABLO, BNIP3, FADD, TSC2, TSC1, MTOR, BID (PMC4866972 F3)
CXCL12, SHH, IL6, SMO, CXCR4, IL6R, RAF1 (PMC4867399 F2)
MMP12, MUC5B, SMPD1, VEGFC, HSPB2, FGF2, TLR3 (PMC4867619 F3)
CKB, TSC2, ULK1, ATG7, MTOR, ATG5 (PMC4868692 F8)
